Transcription factor: Br140 (Bromodomain-containing protein, 140kD)
Species: Drosophila melanogaster
Database: TFLink, small- and large-scale evidence

Targets (85):
CG17838-RE, mod(mdg4), CG17078, Mettl3, CG42240, Orai, mRpS23, Ugt36A1, CG32782-RC, imd, RhoGEF3, Uba2, Drak, INPP5E, CG32100, Shmt, Kdm2, Syp, Ets21C, Tlk, br, CG44325, EcR, Dp1, CG16903,
sbb, Ser, sli, Psf3, D2hgdh, CG11076, CG8292, CG8003, Dab, EMC5, CG5953, CG42240-RA, smo, CG42788, tna-RB, Bsg, Lnpk, CG3165, CG7156, Grx3, bves, Tgi, Myo31DF, Scsalpha2, AnxB11,
tlk-RC, Nup98-96, CG6094, Cdc14, CG14968, mrj, CG32066, tna, scf, CG9641, CG14995, AcCoAS, CG6293, Daxx, Cam, GstD3, Men-b, mars, cnc, app, Hers, CG17838-RF, CG7656, Dscam1, cic,
Rm62, CG17002, CG14995-RD, CG7879, CG13484, Xrp1, Fit1, GstD4, CG16965, CG14995-RC
